LYAR (Homo sapiens): relations recorded in curated interaction databases

LYAR interacts with AAR2 (BioGRID) [PMID 28515276]; ABCF1 (IntAct) [PMID 17353931]; ABT1 (BioGRID) [PMID 33961781]; ADARB1 (BioGRID) [PMID 33961781]; ADSS1 (IntAct/BioGRID) [PMID 21988832]; AFF4 (BioGRID) [PMID 33961781]; AGO1 (IntAct) [PMID 17932509]; AHI1 (BioGRID) [PMID 35821088]; AKAP17A (BioGRID) [PMID 33961781]; ANAPC2 (IntAct) [PMID 17353931]; ANLN (BioGRID) [PMID 31586073]; APEX1 (BioGRID) [PMID 34079125]; APOBEC3D (BioGRID) [PMID 33961781]; APOBEC3F (BioGRID) [PMID 33961781]; ARHGAP39 (IntAct/BioGRID) [PMID 32203420]; ARMCX2 (IntAct/BioGRID) [PMID 30021884]; AURKAIP1 (IntAct/BioGRID) [PMID 29568061]; AURKB (IntAct/BioGRID) [PMID 29568061]; BAP1 (BioGRID) [PMID 35446349]; BAZ1B (IntAct/BioGRID) [PMID 30021884]; BEND7 (IntAct/BioGRID) [PMID 21516116, 25416956, 31515488]; BET1 (IntAct/BioGRID) [PMID 29568061]; BIRC3 (BioGRID) [PMID 30948266]; BOP1 (BioGRID) [PMID 33961781]; BRD1 (IntAct/BioGRID) [PMID 27142060].
LYAR interacts with BRD2 (BioGRID) [PMID 31753913]; BRD3 (BioGRID) [PMID 31753913]; BRD4 (BioGRID) [PMID 32416067]; BRIX1 (IntAct/BioGRID) [PMID 17353931, 33961781]; BTF3 (BioGRID) [PMID 33644029]; BUD13 (BioGRID) [PMID 33961781]; C7orf50 (IntAct/BioGRID) [PMID 17353931, 33961781]; C8orf33 (BioGRID) [PMID 33961781]; CALM1 (BioGRID) [PMID 35271311]; CALM2 (BioGRID) [PMID 35271311]; CALM3 (BioGRID) [PMID 35271311]; CAND1 (IntAct/BioGRID) [PMID 21145461]; CAPRIN1 (BioGRID) [PMID 35271311]; CAPZB (BioGRID) [PMID 35271311]; CCDC137 (BioGRID) [PMID 33961781]; CD2 (IntAct/BioGRID) [PMID 21988832]; CDK7 (IntAct/BioGRID) [PMID 29568061]; CEBPZ (BioGRID) [PMID 33961781]; CENPA (BioGRID) [PMID 34079125]; CEP152 (BioGRID) [PMID 24613305]; CGAS (BioGRID) [PMID 30471916]; CHD3 (BioGRID) [PMID 28977666]; CHD4 (BioGRID) [PMID 28977666]; CHMP4B (BioGRID) [PMID 31586073]; CHMP4C (BioGRID) [PMID 31586073].
LYAR interacts with CIRBP (IntAct) [PMID 17353931]; CIT (BioGRID) [PMID 31586073]; CKAP4 (BioGRID) [PMID 24981860]; CLK3 (BioGRID) [PMID 33961781]; COPS5 (IntAct/BioGRID) [PMID 21145461]; CPSF7 (BioGRID) [PMID 24981860]; CSNK1E (BioGRID) [PMID 24981860]; CSNK2A2 (IntAct/BioGRID) [PMID 32707033]; CTCF (BioGRID) [PMID 33961781]; CTTN (BioGRID) [PMID 24981860]; CUL1 (IntAct/BioGRID) [PMID 21145461]; CUL3 (IntAct/BioGRID) [PMID 21145461, 35563538]; DDRGK1 (BioGRID) [PMID 32160526, 32807901]; DDX10 (BioGRID) [PMID 33961781]; DDX18 (BioGRID) [PMID 33961781]; DDX21 (IntAct/BioGRID) [PMID 17353931, 33961781]; DDX23 (BioGRID) [PMID 34079125]; DDX24 (BioGRID) [PMID 33961781]; DDX27 (IntAct/BioGRID) [PMID 17353931, 33961781]; DDX31 (BioGRID) [PMID 33961781]; DDX54 (IntAct/BioGRID) [PMID 17353931, 33961781]; DDX56 (BioGRID) [PMID 33961781]; DHX30 (BioGRID) [PMID 33961781]; DHX57 (IntAct/BioGRID) [PMID 17353931]; DHX9 (IntAct/BioGRID) [PMID 17353931].
LYAR interacts with DKC1 (IntAct/BioGRID) [PMID 17353931, 33961781]; DOT1L (BioGRID) [PMID 35850772]; DRG1 (BioGRID) [PMID 35271311]; DUSP4 (IntAct/BioGRID) [PMID 31980649]; DYNLT1 (BioGRID) [PMID 28718761]; DYRK1A (BioGRID) [PMID 30979931]; EBNA1BP2 (IntAct/BioGRID) [PMID 17353931, 33961781]; ECT2 (BioGRID) [PMID 31586073]; EFTUD2 (BioGRID) [PMID 28515276]; EIF2AK2 (IntAct/BioGRID) [PMID 21903422, 32707033]; EIF2S1 (IntAct) [PMID 17353931]; EIF3H (BioGRID) [PMID 32269044]; EIF3I (IntAct/BioGRID) [PMID 17353931]; EIF6 (IntAct) [PMID 17353931]; ELOA (BioGRID) [PMID 24981860]; ENG (IntAct/BioGRID) [PMID 31540324]; EP300 (BioGRID) [PMID 33742100]; EPB41L3 (IntAct/BioGRID) [PMID 24366813]; EPB41L5 (BioGRID) [PMID 33961781]; ERCC4 (BioGRID) [PMID 26344197]; ESR1 (IntAct/BioGRID) [PMID 21182205, 31527615, 33731348]; ESR2 (IntAct/BioGRID) [PMID 21182203, 29509190]; EZH2 (BioGRID) [PMID 27634302]; EZR (IntAct/BioGRID) [PMID 29568061]; FAM111A (BioGRID) [PMID 33961781].
LYAR interacts with FAM83H (IntAct/BioGRID) [PMID 26496610]; FAM98A (BioGRID) [PMID 24981860]; FANCD2 (BioGRID) [PMID 31180492]; FAU (IntAct) [PMID 17353931]; FBL (IntAct/BioGRID) [PMID 17353931, 29568061, 34079125]; FBXO32 (BioGRID) [PMID 33462405]; FBXW7 (BioGRID) [PMID 33658012]; FGF18 (IntAct/BioGRID) [PMID 21988832]; FOXC2 (IntAct/BioGRID) [PMID 30021884]; FOXO1 (BioGRID) [PMID 36964488]; FTL (BioGRID) [PMID 33961781]; FTSJ3 (BioGRID) [PMID 33961781]; FUS (IntAct) [PMID 17353931]; FZR1 (BioGRID) [PMID 33306668]; G3BP2 (BioGRID) [PMID 35271311]; GABARAP (IntAct) [PMID 20562859]; GABARAPL1 (IntAct) [PMID 20562859]; GABARAPL2 (IntAct) [PMID 20562859]; GAR1 (BioGRID) [PMID 33961781]; GLE1 (BioGRID) [PMID 33961781]; GLYR1 (BioGRID) [PMID 33961781]; GNL2 (IntAct/BioGRID) [PMID 17353931, 26203195, 33961781]; GNL3 (IntAct) [PMID 17353931]; GPATCH4 (BioGRID) [PMID 33961781]; GRK5 (BioGRID) [PMID 22952844].
LYAR interacts with GSK3B (IntAct/BioGRID) [PMID 30824926]; GTPBP4 (IntAct/BioGRID) [PMID 17353931, 33961781]; H1-1 (BioGRID) [PMID 33961781]; H1-3 (IntAct) [PMID 17353931]; H1-6 (BioGRID) [PMID 33961781]; H2AC21 (BioGRID) [PMID 33961781]; H2AC4 (BioGRID) [PMID 27248496]; H2AC8 (BioGRID) [PMID 27248496]; H2BC10 (IntAct/BioGRID) [PMID 17353931, 34079125]; H2BC4 (IntAct/BioGRID) [PMID 17353931, 34079125]; H2BC6 (IntAct/BioGRID) [PMID 17353931, 34079125]; H2BC7 (IntAct/BioGRID) [PMID 17353931, 34079125]; H2BC8 (IntAct/BioGRID) [PMID 17353931, 34079125]; H3-3A (BioGRID) [PMID 36089195]; H3-3B (BioGRID) [PMID 36089195]; H3C1 (BioGRID) [PMID 36089195]; H3C10 (BioGRID) [PMID 36089195]; H3C11 (BioGRID) [PMID 36089195]; H3C12 (BioGRID) [PMID 36089195]; H3C2 (BioGRID) [PMID 36089195]; H3C3 (BioGRID) [PMID 36089195]; H3C4 (BioGRID) [PMID 36089195]; H3C6 (BioGRID) [PMID 36089195]; H3C7 (BioGRID) [PMID 36089195]; H3C8 (BioGRID) [PMID 36089195].
LYAR interacts with H4C1 (BioGRID) [PMID 30804502]; H4C11 (BioGRID) [PMID 30804502]; H4C12 (BioGRID) [PMID 30804502]; H4C13 (BioGRID) [PMID 30804502]; H4C14 (BioGRID) [PMID 30804502]; H4C15 (BioGRID) [PMID 30804502]; H4C16 (BioGRID) [PMID 30804502]; H4C2 (BioGRID) [PMID 30804502]; H4C3 (BioGRID) [PMID 30804502]; H4C4 (BioGRID) [PMID 30804502]; H4C5 (BioGRID) [PMID 30804502]; H4C6 (BioGRID) [PMID 30804502]; H4C8 (BioGRID) [PMID 30804502]; H4C9 (BioGRID) [PMID 30804502]; HDGF (BioGRID) [PMID 21907836]; HDLBP (BioGRID) [PMID 36244648]; HNRNPU (IntAct/BioGRID) [PMID 26496610]; HNRNPUL1 (IntAct) [PMID 17353931]; IFI16 (IntAct/BioGRID) [PMID 25665578, 25693804, 31665637]; IGF2BP1 (IntAct) [PMID 17353931]; ILF2 (BioGRID) [PMID 26186194]; IMP3 (BioGRID) [PMID 33961781]; IMP4 (BioGRID) [PMID 33961781]; INPPL1 (BioGRID) [PMID 35831314]; IRF9 (HPRD) [PMID 16169070].
LYAR interacts with ISG15 (BioGRID) [PMID 33024031]; ITFG1 (BioGRID) [PMID 25437307]; JUN (IntAct) [PMID 25609649]; KIF14 (BioGRID) [PMID 31586073]; KIF20A (BioGRID) [PMID 31586073]; KIF23 (BioGRID) [PMID 31586073]; KPNA1 (IntAct/BioGRID) [PMID 17353931, 33961781]; KPNA2 (BioGRID) [PMID 33961781]; KPNA5 (BioGRID) [PMID 33961781]; KPNA6 (IntAct/BioGRID) [PMID 17353931, 33961781]; KRI1 (BioGRID) [PMID 33961781]; KRT31 (IntAct/BioGRID) [PMID 17353931]; KRT36 (IntAct) [PMID 17353931]; KRT82 (IntAct/BioGRID) [PMID 17353931]; KRT85 (IntAct/BioGRID) [PMID 17353931]; LARP7 (BioGRID) [PMID 33961781]; LBHD1 (IntAct) [PMID 17353931]; LIN28A (IntAct) [PMID 34816099]; LLPH (IntAct) [PMID 17353931]; LRPAP1 (BioGRID) [PMID 24981860]; MAFB (BioGRID) [PMID 31822558]; MAGEB10 (IntAct/BioGRID) [PMID 28514442, 33961781]; MAGEB2 (BioGRID) [PMID 33961781]; MAK16 (BioGRID) [PMID 33961781]; MAPKAPK2 (IntAct) [PMID 17353931].
LYAR interacts with MBD5 (BioGRID) [PMID 36180891]; MBD6 (BioGRID) [PMID 36180891]; MDC1 (BioGRID) [PMID 22990118]; MECP2 (BioGRID) [PMID 24981860]; MEN1 (BioGRID) [PMID 35850772]; METAP2 (BioGRID) [PMID 35271311]; MGST3 (IntAct) [PMID 29568061]; MKI67 (IntAct/BioGRID) [PMID 26949251]; MNDA (IntAct/BioGRID) [PMID 25665578]; MPHOSPH10 (BioGRID) [PMID 33961781]; MRM1 (BioGRID) [PMID 29568061]; MTDH (IntAct) [PMID 17353931]; MYBBP1A (IntAct/BioGRID) [PMID 17353931, 21386990, 33961781]; MYC (BioGRID) [PMID 29467282, 35013218, 36424410]; MYCN (BioGRID) [PMID 35013218]; MYEF2 (BioGRID) [PMID 33961781]; NAT10 (IntAct/BioGRID) [PMID 17353931]; NCBP1 (IntAct/BioGRID) [PMID 26496610]; NCL (BioGRID) [PMID 27049334]; NFX1 (BioGRID) [PMID 31059266]; NHP2 (IntAct/BioGRID) [PMID 17353931, 33961781]; NIFK (BioGRID) [PMID 33961781, 34079125]; NIP7 (BioGRID) [PMID 33961781]; NKAP (BioGRID) [PMID 33961781]; NKRF (BioGRID) [PMID 33961781].
LYAR interacts with NLE1 (BioGRID) [PMID 33961781]; NMNAT1 (BioGRID) [PMID 33961781]; NOC2L (BioGRID) [PMID 33961781]; NOC3L (BioGRID) [PMID 33961781]; NOL12 (BioGRID) [PMID 33961781]; NOLC1 (BioGRID) [PMID 33961781]; NOM1 (BioGRID) [PMID 33961781]; NOP16 (BioGRID) [PMID 33961781]; NOP53 (BioGRID) [PMID 33961781]; NOP56 (IntAct/BioGRID) [PMID 12777385, 26496610, 34079125]; NPM1 (IntAct/BioGRID) [PMID 17353931, 26186194, 35271311]; NR2C2 (BioGRID) [PMID 30463901]; NSA2 (BioGRID) [PMID 33961781]; NSD2 (BioGRID) [PMID 33961781]; NSUN4 (BioGRID) [PMID 33961781]; NUPR1 (BioGRID) [PMID 32780723]; NVL (BioGRID) [PMID 33961781]; OAS3 (IntAct/BioGRID) [PMID 21903422]; OASL (BioGRID) [PMID 33961781]; OGT (BioGRID) [PMID 32994395]; P4HA1 (BioGRID) [PMID 35831314]; PABPC4L (BioGRID) [PMID 33961781]; PAK1IP1 (BioGRID) [PMID 33961781]; PAK4 (IntAct) [PMID 29100370]; PARP1 (BioGRID) [PMID 34079125].
LYAR interacts with PAX8 (BioGRID) [PMID 31391550]; PAXIP1 (BioGRID) [PMID 22990118]; PDE4B (BioGRID) [PMID 34039624]; PHF20L1 (IntAct/BioGRID) [PMID 21988832]; PHF6 (IntAct/BioGRID) [PMID 17353931, 22720776, 24981860]; PIH1D1 (BioGRID) [PMID 28515276]; PIP4K2A (BioGRID) [PMID 24981860]; PLEKHA4 (BioGRID) [PMID 31091453]; PLEKHG4B (IntAct/BioGRID) [PMID 32203420]; POLR1E (BioGRID) [PMID 34079125]; POLR1G (BioGRID) [PMID 34079125]; PPAN (IntAct/BioGRID) [PMID 17353931, 33961781]; PRC1 (BioGRID) [PMID 31586073]; PRDM15 (BioGRID) [PMID 33961781]; PRKN (BioGRID) [PMID 35256949]; PRKRA (IntAct/BioGRID) [PMID 21516116, 25416956, 31515488, 33961781]; PRPF19 (IntAct) [PMID 17353931]; PRPF38B (BioGRID) [PMID 24981860]; PRR11 (BioGRID) [PMID 26186194]; PSPC1 (BioGRID) [PMID 24981860, 35271311]; PUM3 (BioGRID) [PMID 33961781]; PURA (BioGRID) [PMID 33961781]; PWP1 (IntAct) [PMID 17353931]; PYHIN1 (BioGRID) [PMID 28077445]; RAB11A (IntAct/BioGRID) [PMID 29568061].
LYAR interacts with RAB5A (IntAct/BioGRID) [PMID 31980649]; RAB9A (IntAct/BioGRID) [PMID 29568061]; RACK1 (BioGRID) [PMID 35271311]; RAF1 (IntAct/BioGRID) [PMID 36244648, 37045861]; RARA (BioGRID) [PMID 17353931, 26186194, 35271311]; RBM19 (BioGRID) [PMID 33961781]; RBM28 (BioGRID) [PMID 33961781]; RBM34 (BioGRID) [PMID 33961781]; RBM42 (BioGRID) [PMID 35271311]; RBM8A (BioGRID) [PMID 35271311]; RC3H1 (BioGRID) [PMID 30209976]; RC3H2 (BioGRID) [PMID 30209976]; RCHY1 (BioGRID) [PMID 34091597]; RECQL4 (BioGRID) [PMID 29229926]; REST (BioGRID) [PMID 27976729]; REXO4 (BioGRID) [PMID 33961781]; RFWD3 (IntAct/BioGRID) [PMID 26496610]; RIOK1 (BioGRID) [PMID 21081503]; RNF113A (BioGRID) [PMID 35819319]; RNF138 (BioGRID) [PMID 27195665]; RNF2 (BioGRID) [PMID 24457600]; RNF213 (BioGRID) [PMID 28276505]; RNF38 (BioGRID) [PMID 35568845]; RPF1 (BioGRID) [PMID 33961781]; RPF2 (BioGRID) [PMID 33961781].
LYAR interacts with RPL10 (IntAct/BioGRID) [PMID 26496610]; RPL10A (BioGRID) [PMID 33961781]; RPL11 (BioGRID) [PMID 33961781, 35271311]; RPL13 (BioGRID) [PMID 33961781]; RPL13A (BioGRID) [PMID 33961781]; RPL15 (BioGRID) [PMID 33961781]; RPL17 (BioGRID) [PMID 33961781]; RPL18 (BioGRID) [PMID 33961781]; RPL18A (IntAct/BioGRID) [PMID 17353931, 33961781]; RPL21 (BioGRID) [PMID 17353931]; RPL23A (IntAct/BioGRID) [PMID 17353931, 26203195]; RPL24 (IntAct) [PMID 17353931]; RPL26 (IntAct) [PMID 17353931]; RPL26L1 (BioGRID) [PMID 33961781]; RPL28 (IntAct) [PMID 17353931]; RPL3 (IntAct/BioGRID) [PMID 17353931, 33961781]; RPL30 (IntAct/BioGRID) [PMID 28514442, 33961781]; RPL31 (IntAct/BioGRID) [PMID 17353931, 26344197, 34079125]; RPL32 (IntAct/BioGRID) [PMID 17353931, 33961781]; RPL35 (IntAct) [PMID 17353931]; RPL36A (IntAct) [PMID 17353931]; RPL36AL (BioGRID) [PMID 33961781]; RPL37A (IntAct/BioGRID) [PMID 28514442, 33961781]; RPL4 (BioGRID) [PMID 33961781]; RPL5 (BioGRID) [PMID 35271311].
LYAR interacts with RPL6 (BioGRID) [PMID 33961781]; RPL7L1 (BioGRID) [PMID 33961781]; RPLP0 (BioGRID) [PMID 33961781]; RPLP2 (BioGRID) [PMID 33961781]; RPS10 (IntAct) [PMID 17353931]; RPS11 (IntAct) [PMID 17353931]; RPS14 (IntAct) [PMID 17353931]; RPS16 (IntAct/BioGRID) [PMID 17353931, 35271311]; RPS19 (BioGRID) [PMID 24981860, 33961781]; RPS21 (BioGRID) [PMID 24981860]; RPS24 (BioGRID) [PMID 34079125]; RPS26 (IntAct) [PMID 17353931]; RPS3 (BioGRID) [PMID 33961781]; RPS3A (IntAct/BioGRID) [PMID 17353931, 33961781]; RPS4Y2 (BioGRID) [PMID 33961781]; RPS6 (IntAct/BioGRID) [PMID 29568061, 33961781, 34079125]; RPS9 (IntAct/BioGRID) [PMID 17353931]; RPSA2 (BioGRID) [PMID 33961781]; RRP15 (BioGRID) [PMID 33961781]; RRP1B (IntAct) [PMID 17353931, 19710015, 20926688]; RRP8 (BioGRID) [PMID 33961781]; RRS1 (IntAct/BioGRID) [PMID 17353931, 33961781]; RSBN1 (BioGRID) [PMID 33961781]; RSBN1L (BioGRID) [PMID 33961781]; RSL1D1 (IntAct/BioGRID) [PMID 17353931, 33961781].
LYAR interacts with RSL24D1 (IntAct/BioGRID) [PMID 17353931, 33961781]; RYBP (IntAct) [PMID 34316702]; SCARB2 (BioGRID) [PMID 30833792]; SDC1 (BioGRID) [PMID 33961781]; SDC2 (BioGRID) [PMID 33961781]; SDCBP2 (IntAct/BioGRID) [PMID 25416956, 31515488, 32296183]; SIRT7 (BioGRID) [PMID 32711345]; SNRNP70 (BioGRID) [PMID 29802200]; SNRPA (BioGRID) [PMID 34133714]; SOX2 (BioGRID) [PMID 34732716]; SPATS2L (BioGRID) [PMID 33961781]; SREK1IP1 (IntAct/BioGRID) [PMID 32296183]; SRP14 (IntAct/BioGRID) [PMID 17353931]; SRP19 (BioGRID) [PMID 35271311]; SRP68 (BioGRID) [PMID 35271311]; SRP72 (BioGRID) [PMID 35271311]; SRP9 (IntAct/BioGRID) [PMID 17353931, 35271311]; SRPK1 (IntAct/BioGRID) [PMID 17353931, 32707033]; SRPK2 (IntAct/BioGRID) [PMID 32707033]; SRPK3 (IntAct/BioGRID) [PMID 32707033]; SRRM2 (BioGRID) [PMID 33961781]; SRSF1 (BioGRID) [PMID 33961781]; SRSF5 (BioGRID) [PMID 33961781]; SSB (IntAct) [PMID 17353931]; SSRP1 (BioGRID) [PMID 24981860].
LYAR interacts with STAU1 (BioGRID) [PMID 33961781]; STAU2 (BioGRID) [PMID 33961781]; SURF6 (BioGRID) [PMID 33961781]; SYK (IntAct/BioGRID) [PMID 32707033]; TACO1 (BioGRID) [PMID 24981860]; TAF1A (BioGRID) [PMID 33961781]; TCF7L2 (IntAct/BioGRID) [PMID 30833792]; TENT4B (BioGRID) [PMID 33961781]; TERF1 (IntAct/BioGRID) [PMID 21044950]; TERF2 (IntAct/BioGRID) [PMID 21044950]; TGOLN2 (IntAct/BioGRID) [PMID 29568061]; TMA16 (IntAct/BioGRID) [PMID 17353931, 24981860]; TNFAIP8L1 (BioGRID) [PMID 35152003]; TNIK (IntAct) [PMID 17353931]; TNRC18 (BioGRID) [PMID 33961781]; TOP3B (IntAct/BioGRID) [PMID 24981860]; TPT1 (BioGRID) [PMID 28846114]; TRIM31 (BioGRID) [PMID 34650049]; TRIM67 (BioGRID) [PMID 36215168]; TSR1 (IntAct/BioGRID) [PMID 17353931]; TTF1 (BioGRID) [PMID 33961781]; TWF2 (IntAct/BioGRID) [PMID 17353931]; UBTF (BioGRID) [PMID 33961781]; UFL1 (BioGRID) [PMID 32807901]; UPF1 (BioGRID) [PMID 33961781].
LYAR interacts with UTP23 (BioGRID) [PMID 33961781]; VCP (BioGRID) [PMID 23383273]; VMP1 (BioGRID) [PMID 30833792]; WDR12 (BioGRID) [PMID 33961781]; WDR5 (BioGRID) [PMID 33022573]; WDR74 (BioGRID) [PMID 33961781]; WWP2 (BioGRID) [PMID 31048545]; YBX1 (IntAct) [PMID 23986595]; YTHDC2 (IntAct) [PMID 17353931]; YY1 (BioGRID) [PMID 24981860]; ZBTB16 (IntAct/BioGRID/HPRD) [PMID 16169070]; ZBTB2 (BioGRID) [PMID 33301849]; ZBTB48 (BioGRID) [PMID 33961781]; ZC3H18 (BioGRID) [PMID 29298432]; ZC3H8 (BioGRID) [PMID 33961781]; ZC3HAV1 (BioGRID) [PMID 33961781]; ZCCHC3 (BioGRID) [PMID 33961781]; ZFP30 (BioGRID) [PMID 33961781]; ZFP62 (BioGRID) [PMID 33961781]; ZHX1 (IntAct/BioGRID) [PMID 16169070]; ZNF22 (BioGRID) [PMID 33961781]; ZNF330 (BioGRID) [PMID 34079125]; ZNF354A (BioGRID) [PMID 33961781]; ZNF483 (BioGRID) [PMID 33961781]; ZNF512 (BioGRID) [PMID 33961781].
LYAR interacts with ZNF668 (BioGRID) [PMID 33961781]; ZNF746 (BioGRID) [PMID 25315684]; ZNF770 (BioGRID) [PMID 33961781]; ZNF777 (BioGRID) [PMID 33961781]; ZNF845 (BioGRID) [PMID 33961781]; ZRANB1 (BioGRID) [PMID 35944360].
LYAR is in a complex with ACTA2 (CORUM) [PMID 12777385]; ACTG2 (CORUM) [PMID 12777385]; BRIX1 (CORUM) [PMID 12777385]; DDX21 (CORUM) [PMID 12777385]; DHX9 (CORUM) [PMID 12777385]; EBNA1BP2 (CORUM) [PMID 12777385]; EEF1A1 (CORUM) [PMID 12777385]; EEF2 (CORUM) [PMID 12777385]; FBL (CORUM) [PMID 12777385]; GNL3 (CORUM) [PMID 12777385]; H1-10 (CORUM) [PMID 12777385]; H1-3 (CORUM) [PMID 12777385]; H2BC14 (CORUM) [PMID 12777385]; HNRNPA1 (CORUM) [PMID 12777385]; HNRNPM (CORUM) [PMID 12777385]; HNRNPU (CORUM) [PMID 12777385]; IGF2BP1 (CORUM) [PMID 12777385]; ILF2 (CORUM) [PMID 12777385]; ILF3 (CORUM) [PMID 12777385]; LUC7L2 (CORUM) [PMID 12777385]; MYBBP1A (CORUM) [PMID 12777385]; NAP1L1 (CORUM) [PMID 12777385]; NCL (CORUM) [PMID 12777385]; NOLC1 (CORUM) [PMID 12777385]; NOP56 (CORUM) [PMID 12777385].
LYAR is in a complex with NOP58 (CORUM) [PMID 12777385]; NPM1 (CORUM) [PMID 12777385]; PWP1 (CORUM) [PMID 12777385]; RBM28 (CORUM) [PMID 12777385]; RPL10 (CORUM) [PMID 12777385]; RPL10A (CORUM) [PMID 12777385]; RPL11 (CORUM) [PMID 12777385]; RPL12 (CORUM) [PMID 12777385]; RPL13 (CORUM) [PMID 12777385]; RPL13A (CORUM) [PMID 12777385]; RPL14 (CORUM) [PMID 12777385]; RPL15 (CORUM) [PMID 12777385]; RPL17 (CORUM) [PMID 12777385]; RPL18 (CORUM) [PMID 12777385]; RPL18A (CORUM) [PMID 12777385]; RPL19 (CORUM) [PMID 12777385]; RPL21 (CORUM) [PMID 12777385]; RPL22 (CORUM) [PMID 12777385]; RPL23 (CORUM) [PMID 12777385]; RPL23A (CORUM) [PMID 12777385]; RPL24 (CORUM) [PMID 12777385]; RPL26 (CORUM) [PMID 12777385]; RPL27 (CORUM) [PMID 12777385]; RPL27A (CORUM) [PMID 12777385]; RPL28 (CORUM) [PMID 12777385].
LYAR is in a complex with RPL29 (CORUM) [PMID 12777385]; RPL3 (CORUM) [PMID 12777385]; RPL30 (CORUM) [PMID 12777385]; RPL31 (CORUM) [PMID 12777385]; RPL32 (CORUM) [PMID 12777385]; RPL35 (CORUM) [PMID 12777385]; RPL35A (CORUM) [PMID 12777385]; RPL36 (CORUM) [PMID 12777385]; RPL36A (CORUM) [PMID 12777385]; RPL37A (CORUM) [PMID 12777385]; RPL39 (CORUM) [PMID 12777385]; RPL4 (CORUM) [PMID 12777385]; RPL5 (CORUM) [PMID 12777385]; RPL6 (CORUM) [PMID 12777385]; RPL7 (CORUM) [PMID 12777385]; RPL7A (CORUM) [PMID 12777385]; RPL8 (CORUM) [PMID 12777385]; RPL9 (CORUM) [PMID 12777385]; RPL9P7 (CORUM) [PMID 12777385]; RPL9P8 (CORUM) [PMID 12777385]; RPLP0 (CORUM) [PMID 12777385]; RPLP1 (CORUM) [PMID 12777385]; RPLP2 (CORUM) [PMID 12777385]; RPS11 (CORUM) [PMID 12777385]; RPS12 (CORUM) [PMID 12777385].
LYAR is in a complex with RPS13 (CORUM) [PMID 12777385]; RPS14 (CORUM) [PMID 12777385]; RPS15 (CORUM) [PMID 12777385]; RPS15A (CORUM) [PMID 12777385]; RPS16 (CORUM) [PMID 12777385]; RPS17 (CORUM) [PMID 12777385]; RPS18 (CORUM) [PMID 12777385]; RPS2 (CORUM) [PMID 12777385]; RPS23 (CORUM) [PMID 12777385]; RPS24 (CORUM) [PMID 12777385]; RPS29 (CORUM) [PMID 12777385]; RPS3A (CORUM) [PMID 12777385]; RPS6 (CORUM) [PMID 12777385]; RPS7 (CORUM) [PMID 12777385]; RPS8 (CORUM) [PMID 12777385]; RPS9 (CORUM) [PMID 12777385]; RSL1D1 (CORUM) [PMID 12777385]; SCYL2 (CORUM) [PMID 12777385]; SLC25A5 (CORUM) [PMID 12777385]; SNU13 (CORUM) [PMID 12777385]; SRP14 (CORUM) [PMID 12777385]; SRPK1 (CORUM) [PMID 12777385]; TCOF1 (CORUM) [PMID 12777385]; TOP1 (CORUM) [PMID 12777385]; TUBA1A (CORUM) [PMID 12777385].
LYAR is in a complex with TUBB1 (CORUM) [PMID 12777385]; TUFM (CORUM) [PMID 12777385]; U2AF1 (CORUM) [PMID 12777385]; U2AF2 (CORUM) [PMID 12777385]; YBX1 (CORUM) [PMID 12777385].